glutamine metabolic process (GO:0006541)
Homo sapiens, miEAA, GO Annotations indirect mature

microRNAs (234):
hsa-miR-6880-5p, hsa-miR-496, hsa-miR-548ai, hsa-miR-552-3p, hsa-miR-4463, hsa-miR-4762-3p, hsa-miR-943, hsa-miR-6756-5p, hsa-miR-513b-5p, hsa-miR-4426, hsa-miR-126-5p, hsa-let-7a-2-3p, hsa-miR-544b, hsa-miR-374a-5p, hsa-miR-6888-3p, hsa-miR-4477b, hsa-miR-5008-5p, hsa-miR-4699-5p, hsa-miR-142-3p, hsa-miR-6745, hsa-miR-5189-5p, hsa-miR-374b-5p, hsa-miR-4662b, hsa-miR-877-3p, hsa-miR-3679-3p,
hsa-miR-215-3p, hsa-miR-653-5p, hsa-miR-506-5p, hsa-miR-193b-3p, hsa-miR-218-5p, hsa-miR-148b-3p, hsa-miR-4639-5p, hsa-miR-4722-5p, hsa-miR-7154-5p, hsa-miR-4494, hsa-miR-885-5p, hsa-miR-1255a, hsa-miR-874-5p, hsa-miR-939-3p, hsa-miR-20a-5p, hsa-miR-526b-3p, hsa-miR-4652-3p, hsa-miR-136-5p, hsa-miR-224-3p, hsa-miR-548av-5p, hsa-miR-93-5p, hsa-miR-6766-5p, hsa-miR-5692c, hsa-miR-1255b-5p, hsa-miR-106a-5p,
hsa-miR-6499-3p, hsa-miR-578, hsa-miR-6127, hsa-miR-6799-3p, hsa-miR-320a-3p, hsa-miR-4649-3p, hsa-miR-1277-5p, hsa-miR-16-1-3p, hsa-miR-4694-5p, hsa-miR-3200-5p, hsa-miR-519d-3p, hsa-miR-18a-5p, hsa-miR-6129, hsa-miR-5590-3p, hsa-miR-6847-3p, hsa-miR-5692b, hsa-miR-6074, hsa-miR-331-3p, hsa-miR-1321, hsa-miR-6864-5p, hsa-let-7b-5p, hsa-miR-548c-3p, hsa-miR-139-3p, hsa-miR-580-3p, hsa-miR-15b-5p,
hsa-miR-4694-3p, hsa-miR-4324, hsa-miR-34a-5p, hsa-miR-142-5p, hsa-miR-367-3p, hsa-miR-3688-3p, hsa-miR-892c-5p, hsa-miR-4739, hsa-miR-570-5p, hsa-miR-329-5p, hsa-miR-8054, hsa-miR-508-5p, hsa-miR-484, hsa-miR-4682, hsa-miR-4727-5p, hsa-miR-3150b-3p, hsa-miR-500a-3p, hsa-miR-548ba, hsa-miR-146b-3p, hsa-miR-200a-5p, hsa-miR-8076, hsa-miR-1286, hsa-miR-4446-5p, hsa-miR-15b-3p, hsa-miR-3121-3p,
hsa-miR-4778-5p, hsa-miR-6872-3p, hsa-miR-6832-3p, hsa-miR-6773-3p, hsa-miR-513c-3p, hsa-miR-26b-5p, hsa-miR-4793-3p, hsa-miR-3200-3p, hsa-miR-15a-5p, hsa-miR-455-3p, hsa-miR-144-3p, hsa-miR-7856-5p, hsa-miR-3148, hsa-miR-4477a, hsa-miR-3609, hsa-miR-548l, hsa-miR-6744-5p, hsa-miR-4255, hsa-miR-3187-5p, hsa-miR-17-5p, hsa-miR-548ag, hsa-miR-25-3p, hsa-miR-766-3p, hsa-miR-765, hsa-miR-195-5p,
hsa-miR-320d, hsa-miR-612, hsa-miR-6758-5p, hsa-miR-513a-3p, hsa-miR-6748-5p, hsa-miR-4306, hsa-miR-30a-5p, hsa-miR-125b-2-3p, hsa-miR-18a-3p, hsa-miR-7106-5p, hsa-miR-6124, hsa-miR-8060, hsa-miR-548ah-5p, hsa-miR-4517, hsa-miR-216a-5p, hsa-miR-200b-5p, hsa-miR-99a-5p, hsa-miR-873-5p, hsa-miR-7976, hsa-miR-1913, hsa-miR-92a-3p, hsa-miR-369-3p, hsa-miR-31-3p, hsa-miR-6873-5p, hsa-miR-4784,
hsa-miR-522-3p, hsa-miR-4716-5p, hsa-miR-20b-5p, hsa-miR-486-3p, hsa-miR-570-3p, hsa-miR-6804-5p, hsa-miR-630, hsa-miR-889-3p, hsa-miR-548k, hsa-miR-6133, hsa-miR-4483, hsa-miR-363-5p, hsa-miR-4709-3p, hsa-miR-302a-5p, hsa-miR-4771, hsa-miR-324-3p, hsa-miR-6738-3p, hsa-miR-1273h-3p, hsa-miR-186-5p, hsa-miR-1303, hsa-miR-4644, hsa-miR-1285-3p, hsa-miR-1-3p, hsa-miR-661, hsa-miR-4457,
hsa-miR-6516-5p, hsa-miR-6720-5p, hsa-miR-4743-3p, hsa-miR-363-3p, hsa-miR-6856-5p, hsa-miR-16-5p, hsa-miR-4510, hsa-miR-4735-3p, hsa-miR-6512-3p, hsa-miR-2113, hsa-miR-607, hsa-miR-4790-3p, hsa-miR-185-5p, hsa-miR-32-5p, hsa-miR-4647, hsa-miR-6807-5p, hsa-miR-3671, hsa-miR-18b-5p, hsa-miR-1293, hsa-miR-4756-5p, hsa-miR-7151-5p, hsa-miR-7162-3p, hsa-miR-505-5p, hsa-miR-5192, hsa-miR-6089,
hsa-miR-609, hsa-miR-93-3p, hsa-miR-335-3p, hsa-miR-340-5p, hsa-miR-767-5p, hsa-miR-3675-5p, hsa-miR-4424, hsa-miR-196a-3p, hsa-miR-3179, hsa-miR-6130, hsa-miR-301a-3p, hsa-miR-3678-3p, hsa-miR-3173-5p, hsa-miR-7703, hsa-miR-205-5p, hsa-miR-4726-3p, hsa-miR-133a-3p, hsa-miR-4758-3p, hsa-miR-4317, hsa-miR-1200, hsa-miR-3152-3p, hsa-miR-101-3p, hsa-miR-106b-5p, hsa-miR-4796-3p, hsa-miR-7515,
hsa-let-7g-3p, hsa-miR-548m, hsa-miR-6860, hsa-miR-3606-3p, hsa-miR-103a-3p, hsa-miR-5001-3p, hsa-miR-92b-3p, hsa-miR-5583-3p, hsa-miR-6868-3p
